# OLIG2 human tf ARCHS4 coexpression

Organism: Homo sapiens
Source: Enrichr library ARCHS4 TFs Coexp
Set type: genes whose expression correlates most with the named gene across public RNA-seq samples
Resource: http://amp.pharm.mssm.edu/archs4

Genes (299):
ABAT, ABCA2, ACAP3, ADAM22, ADCY8, ADCYAP1R1, ADD1, ADGRA1, ADGRB1, ADGRB2, ADGRG1, ADGRL1, ADORA1, AGAP2, AHCYL1, AIF1L, ANGPTL2, APBA2, APC2, APLP1, APOE, AQP4, ARHGEF25, ARHGEF4, ARNT2,
ASIC1, ASIC4, ASPNAT, ASTN1, ATN1, ATOH8, ATP1A2, ATP1B2, ATP6V0E2, ATP9A, B3GAT1, B4GALNT4, BAALC, BCAN, BCR, BRINP2, BRSK1, C14orf132, C1QL1, CACNG4, CACNG7, CADM2, CADM4, CARNS1, CASKIN1,
CDC42EP4, CDH20, CDK18, CDK2AP1, CERS1, CHADL, CHST1, CIRBP, CLIP2, CLIP3, CLU, CNP, CNTN1, COL20A1, COLGALT2, CORO2B, CPNE2, CRTAC1, CRYAB, CSPG5, CTNND2, DAAM2, DBNDD2, DCLK2, DDR1,
DENND5A, DGCR2, DIPK1C, DLG4, DLGAP1, DLL3, DNAJB2, DPP6, DSCAML1, DTNA, EBF4, EFHD1, EFS, ELFN2, ENHO, EPN2, ERMN, ETNPPL, ETV1, EVI5L, FAIM2, FAM131B, FAM168A, FAM181B, FAM219A,
FAM222A, FEZ1, FGF1, FMNL2, FXYD6, FYN, GABBR1, GALNT13, GALNT15, GAREM2, GDF1, GDI1, GFAP, GLUD1, GLUL, GNAO1, GNG7, GPM6B, GPR158, GPR162, GPR17, GPR37L1, GPRC5B, GRID1, GRIK3,
GRIK4, HAPLN2, HCN2, HEY1, HIP1R, HIPK2, HTRA1, IL17D, INSYN1, ITM2C, ITPK1, JPH3, JPH4, KAT2A, KCND2, KCNIP3, KCNJ10, KCNJ9, KCNN3, KCNQ2, KIAA1755, KIF1A, KLF15, LCNL1, LGI3,
LHFPL3, LHFPL4, LINGO1, LLGL1, LMTK1, LRIG1, LRP4, LRRC4B, LRRC8A, MAG, MAPK4, MAPK8IP1, MAPK8IP2, MAPT, MBP, MEGF11, METRN, MIR9-1HG, MLC1, MMD2, MOBP, MOG, MT3, MTSS2, MTURN,
NACC2, NCAM1, NCAN, NDRG2, NDRG4, NEU4, NFIX, NKAIN4, NLGN2, NLGN3, NPAS3, NPTXR, NRBP2, NRXN2, NSMF, NTRK2, NTSR2, NXPH3, OLFM2, PAQR6, PCDHGB2, PCDHGB5, PCDHGB7, PCDHGC3, PCDHGC4,
PCSK1N, PDGFRA, PDZD4, PHLDB1, PHLPP1, PHYHIPL, PIK3R1, PLEKHB1, PLP1, PLXNB3, PMP2, PRR18, PSD, PSD2, PTGDS, PTPRA, PTPRZ1, QKI, RAB31, RAB6B, RALGDS, RAP2A, RASL10A, RASSF2, RGMA,
RHBDL3, RHOB, RND2, RNF112, RTKN, RTP5, RUNDC3A, S100B, SCAMP5, SCARA3, SCD5, SCG3, SDC3, SEPTIN3, SEPTIN4, SEPTIN8, SEZ6L, SFXN5, SHC2, SHC3, SHD, SHISA7, SLAIN1, SLC1A3, SLC22A17,
SLC25A18, SLC25A23, SLC4A4, SLC6A1, SLIT1, SMARCD3, SMOC1, SNN, SNORC, SOX2, SOX8, SPARC, SPARCL1, STMN3, SYT11, TAFA5, THRA, TMEM100, TMEM132E, TMEM151A, TMEM179, TMEM235, TMEM278, TMEM59L, TMOD2,
TNK2, TNR, TOM1L2, TPPP, TRIL, TRIM47, TRIM67, TRIM9, TSC22D4, TSPAN7, TTBK1, TTYH2, VASH1, VIPR2, VXN, WASF3, WBP2, WSCD1, ZBTB47, ZCCHC24, ZDHHC22, ZHX3, ZNF488, ZNF853
